# EXOSC3

Organism: Homo sapiens
Source: miEAA, NPInter mature

microRNAs (18):
hsa-miR-1249-3p, hsa-miR-1253, hsa-miR-1270, hsa-miR-129-2-3p, hsa-miR-192-3p, hsa-miR-202-3p, hsa-miR-3156-5p, hsa-miR-330-3p, hsa-miR-346, hsa-miR-375-3p, hsa-miR-384, hsa-miR-409-3p, hsa-miR-4307, hsa-miR-516b-3p, hsa-miR-544a, hsa-miR-548d-3p, hsa-miR-620, hsa-miR-744-3p
